Ptw-pp1 complex pp1-13c variant (PTW-PP1-13C)
Drosophila melanogaster, FlyBase gene groups

Identifier: FBgg0002146
Parent terms: subgroup of Ptw-pp1 phosphatase complexes (PTWP)

Members (4):
CG12104 PNUTS Pp1-13C Wdr82
